Disease: autosomal recessive centronuclear myopathy
Species: Xenopus tropicalis
Database: Alliance of Genome Resources disease annotations
Description: A centronuclear myopathy that has material basis in autosomal recessive inheritance.
Identifier: DOID:0111216
Synonyms: AR-CNM; centronuclear myopathy, recessive; myotubular myopathy, autosomal recessive
Parent terms: is a autosomal recessive disease; is a centronuclear myopathy; is a congenital structural myopathy
Child terms with annotated genes: centronuclear myopathy 2 (3); centronuclear myopathy 6 with fiber-type disproportion (1); centronuclear myopathy 5 (1)
Evidence codes: IEA electronic annotation

Associated genes (1):
- gfer (growth factor, augmenter of liver regeneration): implicated via orthology, IEA based on ERV1 (Sce)

Further genes annotated to more specific terms (5):
map3k20 amph bin2 speg bin1
